GO term: phosphoenolpyruvate carboxykinase (ATP) activity
Species: Dictyostelium discoideum
Database: Gene Ontology annotations
Description: Catalysis of the reaction: ATP + oxaloacetate = ADP + CO2 + H+ + phosphoenolpyruvate.
Identifier: GO:0004612
Parent terms: is a phosphoenolpyruvate carboxykinase activity
Aspect: molecular function
Evidence codes: IBA biological aspect of ancestor; IEA electronic annotation

Genes annotated directly (2):
- DDB_G0290857 (hypothetical protein): enables, IEA; IBA
- pckA (phosphoenolpyruvate carboxykinase): enables, IEA; IBA
